# Bladder_Blaveri05_24genes

Organism: Homo sapiens
Source: GeneSigDB
Tissue: Bladder
Study organism: Human
Platform: Custom cDNA Array
Source paper: PMID 15930339, Table41

Table 4. PAM classifier for outcome prediction of good versus bad prognosis. * Genes are sorted according to the best prediction between classes. † All genes have been sequence verified. ‡ The fold change of expression in good prognosis versus bad prognosis tumors.

Genes (24):
- ACADSB (acyl-CoA dehydrogenase short/branched chain)
- ACKR2 (atypical chemokine receptor 2)
- AREG (amphiregulin)
- ASAH1 (N-acylsphingosine amidohydrolase 1)
- CFLAR (CASP8 and FADD like apoptosis regulator)
- DUSP6 (dual specificity phosphatase 6)
- FBLN1 (fibulin 1)
- GATM (glycine amidinotransferase)
- GNLY (granulysin)
- ITGB5 (integrin subunit beta 5)
- LYAR (Ly1 antibody reactive)
- MAL (mal, T cell differentiation protein (MAL blood group))
- MFGE8 (milk fat globule EGF and factor V/VIII domain containing)
- MLLT11 (MLLT11 transcription factor 7 cofactor)
- MSX2 (msh homeobox 2)
- MYCL (MYCL proto-oncogene, bHLH transcription factor)
- PRKAG1 (protein kinase AMP-activated non-catalytic subunit gamma 1)
- RGS16 (regulator of G protein signaling 16)
- RPL3 (ribosomal protein L3)
- SCD (stearoyl-CoA desaturase)
- SPINK1 (serine peptidase inhibitor Kazal type 1)
- TMPRSS2 (transmembrane serine protease 2)
- VCAM1 (vascular cell adhesion molecule 1)
- VGLL1 (vestigial like family member 1)
